# lysophospholipid acyltransferase activity

Organism: Homo sapiens
Source: Harmonizome dataset GO Molecular Function Annotations 2025
Set type: molecular function
Association: gene-molecular function associations from curated gene annotations
Measurement: association by literature curation

Catalysis of the transfer of acyl groups from an acyl-CoA to a lysophospholipid. (Gene Ontology, GO_0071617)

Genes (10):
ABHD4, ABHD5, ABHD8, LPCAT1, LPCAT2, LPCAT3, LPCAT4, LPGAT1, MBOAT7, PNPLA3

Link: http://amigo.geneontology.org/amigo/term/GO:0071617
